# alpha-galactosidase activity

Organism: Xenopus tropicalis
Source: Gene Ontology annotations
Aspect: molecular function
Evidence codes: IBA biological aspect of ancestor; IEA electronic annotation

Catalysis of the hydrolysis of terminal, non-reducing alpha-D-galactose residues in alpha-D-galactosides, including galactose oligosaccharides, galactomannans and galactolipids.

Genes annotated directly (2):
- gla (galactosidase alpha): enables, IEA; IBA
- naga (N-acetylgalactosaminidase, alpha-): enables, IEA; IBA

Identifier: GO:0004557
Synonyms: melibiase activity
Parent terms: is a galactosidase activity
